# hsa-miR-203a-3p (part 1 of 2)

Organism: Homo sapiens
Source: DIANA-TarBase v9

Targets supported by AGO-IP (11):
- CCNB1 (cyclin B1)
- FGFR1 (fibroblast growth factor receptor 1)
- GTF2H1 (general transcription factor IIH subunit 1)
- HRAS (HRas proto-oncogene, GTPase)
- KLK2 (kallikrein related peptidase 2)
- MNAT1 (MNAT1 component of CDK activating kinase)
- NCOA4 (nuclear receptor coactivator 4)
- PSAP (prosaposin)
- RAN (RAN, member RAS oncogene family)
- ROCK1 (Rho associated coiled-coil containing protein kinase 1)
- STX6 (syntaxin 6)

Targets supported by AGO-IP, HITS-CLIP (1):
CREB1

Targets supported by AGO-IP, HITS-CLIP, Luciferase Reporter Assay, Microarrays, PAR-CLIP, qPCR (1):
NDRG3

Targets supported by AGO-IP, Luciferase Reporter Assay, Microarrays, qPCR (3):
F2RL1, PARK7, TPD52L1

Targets supported by AGO-IP, Microarrays (2):
- PEA15 (proliferation and apoptosis adaptor protein 15)
- TMPRSS2 (transmembrane serine protease 2)

Targets supported by AGO-IP, PAR-CLIP (2):
CDK1, NCOR2

Targets supported by Chimeric fragments, HITS-CLIP (1):
- HNRNPUL1 (heterogeneous nuclear ribonucleoprotein U like 1)

Targets supported by Chimeric fragments, HITS-CLIP, Microarrays (1):
DENND6A

Targets supported by Chimeric fragments, HITS-CLIP, PAR-CLIP (1):
- JPH1 (junctophilin 1)

Targets supported by Chimeric fragments, PAR-CLIP (1):
NRARP

Targets supported by HITS-CLIP (1346):
AARSD1, AASS, ABCA1, ABCA2, ABCB7, ABCD3, ABHD13, ABHD18, ABL1, ABLIM1, ABLIM3, ABT1, ACACA, ACAD11, ACADS, ACADVL, ACAP2, ACLY, ACO2, ACSF3, ACTL6A, ACTR10, ACTR5, ACVR1, ACVR1C,
ADAM10, ADAM17, ADAM9, ADAMTS17, ADAMTS5, ADAT1, ADCY6, ADCY9, ADCYAP1, ADGRB3, ADGRL2, ADGRL4, ADGRV1, ADH5, ADIPOR1, ADNP, ADSS2, AFG2A, AGFG1, AGL, AGO1, AGPAT5, AHCY, AK4, AKAP1,
AKAP10, AKAP11, AKAP9, AKT1, ALCAM, ALG5, ALG9, ALMS1, ALS2, AMOTL2, ANK1, ANKHD1, ANKRD1, ANKRD11, ANKZF1, ANP32E, ANXA6, AP1G1, APC, APH1B, API5, APMAP, APPBP2, ARF6, ARFGAP3,
ARFGEF2, ARG2, ARHGAP11A-SCG5, ARHGAP5, ARHGAP8, ARHGEF10, ARID1A, ARID1B, ARID4B, ARLN, ARNT, ARPC1A, ARPC2, ARPIN-AP3S2, ARRDC3, ASAP1, ASNSD1, ASPA, ASTE1, ASXL1, ATF2, ATG2B, ATP10D, ATP1B1, ATP2B1,
ATP5F1A, ATP6V0E2, ATP6V1A, ATP6V1F, ATP8B1, ATP8B2, ATR, ATRAID, ATRNL1, ATRX, ATXN1, AURKA, AVL9, B3GALT2, B4GALT3, B4GALT5, BABAM2, BAG3, BARD1, BCAR3, BCAS3, BCKDHB, BCL11B, BCL2L12, BEND3,
BICC1, BIRC3, BIVM, BLTP1, BLTP3B, BLVRA, BOD1L1, BRCC3, BRD3, BRIP1, BTAF1, BTBD10, BTBD7, BTBD8, BTG1, C11orf91, C1orf122, C2CD5, C3, C4orf46, C5orf22, C8orf44-SGK3, CAB39, CACNA2D1, CACUL1,
CALCOCO2, CALM1, CALR, CAMK2G, CAMKK2, CAMTA1, CASP2, CASP3, CAVIN1, CAVIN2, CBFA2T2, CBX1, CCDC47, CCDC71L, CCDC88A, CCNA2, CCND2, CCNL2, CCNT2, CCSAP, CCSER1, CD47, CD55, CDAN1, CDC42EP2,
CDC7, CDC73, CDCA4, CDH11, CDK14, CDK5RAP2, CDON, CEBPB, CELF3, CEMIP, CENPI, CEP15, CEP43, CEP68, CEP78, CEP97, CERS6, CFAP44, CHD4, CHD9, CHIC2, CHID1, CHL1, CHML, CHP1,
CHPT1, CHURC1-FNTB, CIAO1, CIP2A, CIPC, CITED2, CKAP2, CKS1B, CLASP2, CLCN6, CLIP3, CLN3, CLTA, CNDP2, CNEP1R1, CNIH1, CNOT12, CNOT2, CNOT6L, CNTFR, CNTN1, CNTNAP2, COG2, COL12A1, COL4A1,
COL6A3, COL7A1, COMMD3-BMI1, COMT, COP1, COPA, COPG2, COX10, CPEB2, CPEB4, CPLANE1, CPSF1, CPSF2, CPSF6, CRAMP1, CROT, CSRNP3, CTDSPL, CTDSPL2, CTNND1, CTR9, CTXND1, CUL4A, CUL5, CYB561,
CYB561A3, CYB5R4, CYBRD1, CYRIB, DAAM1, DAPK2, DCAF1, DCAF17, DCBLD2, DCLK1, DCLRE1B, DCN, DCP1A, DCUN1D1, DCX, DDAH1, DDI2, DDX17, DDX18, DDX3Y, DDX49, DDX55, DENND4A, DERL1, DEXI,
DGKH, DHTKD1, DHX37, DHX40, DHX8, DIP2B, DLG1, DLG2, DLG5, DLGAP5, DLX2, DMXL1, DNAJC12, DNAJC15, DNAJC18, DNAJC21, DNER, DNMT3A, DOCK4, DOCK5, DOK6, DOP1A, DPM1, DROSHA, DSTYK,
DUSP11, DUT, DYM, DYNC1LI2, DYNC2H1, DYNLL2, DZIP1, EAF1, ECPAS, ECT2, EDN1, EEF2KMT, EFNA5, EFR3A, EGR3, EIF1B, EIF2B4, EIF3D, EIF3E, EIF3M, ELAVL1, ELF1, ELF2, ELL2, ELOVL5,
EMC7, EMSY, ENAH, ENC1, ENGASE, ENPP5, ENSG00000256500, ENSG00000258790, ENSG00000258881, ENSG00000259522, ENSG00000261832, ENSG00000263809, ENSG00000266086, ENSG00000271741, ENSG00000272410, ENSG00000282034, ENSG00000283761, ENSG00000283765, ENSG00000284969, ENSG00000284989, ENSG00000285238, ENSG00000285779, ENSG00000285816, ENSG00000285827, ENSG00000285943,
ENSG00000286165, ENSG00000288710, ENSG00000289685, ENSG00000289690, ENSG00000289720, ENSG00000291303, EPG5, EPHA4, EPHB2, EPM2AIP1, EPS15, ERBB4, ERCC1, ERGIC2, ERMP1, ESR1, ESYT2, ETNK1, ETNK2, ETS2, EVI5, EXD2, EXOC1, EXOC8, EXOSC6,
EXPH5, FAABTP, FAF2, FAM117B, FAM120C, FAM131B, FAM13B, FAM168A, FAM169A, FAM171A1, FAM222B, FAM234B, FAM8A1, FAR1, FARSB, FASTKD3, FAT4, FBN2, FBXO11, FBXO33, FBXO38, FCHSD2, FGFR1OP2, FLNB, FLRT2,
FN1, FNBP1L, FNBP4, FNIP2, FNTB, FOXA1, FOXG1, FOXJ3, FOXK2, FOXP1, FRAS1, FREM2, FRS2, FRYL, FUBP1, FURIN, FUT8, FZD5, FZD7, G3BP1, GABRA1, GABRA3, GABRB2, GABRB3, GAD1,
GALK2, GALNT1, GALNT4, GAPDH, GAS2L3, GATA6, GATAD2B, GCC2, GDI1, GEMIN5, GFM1, GFRA1, GGA2, GIGYF1, GLCCI1, GLI3, GLMN, GLRX2, GMFB, GMPS, GNAI3, GNAQ, GNPTAB, GOLGA5, GOLGB1,
GON4L, GORASP2, GPAT4, GPCPD1, GPD2, GPHN, GPR146, GPR180, GPR19, GPRASP2, GREB1L, GRIN2B, GRM1, GRM5, GRN, GSPT1, GTF2F1, GTF3C3, GTF3C4, GUCD1, GUCY1A2, HACD3, HADHB, HARS2, HBP1,
HBS1L, HDAC3, HDGFL3, HDHD5, HEATR1, HEATR3, HEATR5A, HECTD3, HEG1, HELZ, HERC3, HERPUD2, HEXIM1, HIF1A, HIPK1, HIPK3, HIVEP2, HMBOX1, HMCN1, HNRNPA2B1, HNRNPA3, HNRNPC, HNRNPH1, HNRNPH2, HNRNPLL,
HNRNPUL2, HOMEZ, HOOK1, HOOK3, HOXA13, HPS3, HS3ST1, HSD17B12, HSDL1, HSF2, HSPA9, HYCC2, HYOU1, IARS2, IBTK, ICE1, ICE2, IFIT1, IFIT2, IFRD2, IFT46, IFT54, IGF2BP1, IGF2R, IGFBP5,
IGSF9B, IL6ST, INA, ING1, ING2, INHBB, INPP4B, INSIG2, INSM1, IP6K1, IPO11, IPO5, IPO7, IPPK, IQCK, IRX5, ISCA2, ITGA1, ITGB4, ITM2B, ITPK1, ITPR1, ITPR2, ITSN1, JAK1,
JAK2, JAKMIP3, JARID2, JOSD1, JPT2, KANSL1L, KARS1, KAT6A, KATNBL1, KBTBD11-OT1, KBTBD8, KCNA6, KCNIP4, KCNQ3, KCTD15, KCTD20, KDELR1, KDM1B, KDM3B, KDM4A, KDM5A, KIAA1549, KIAA1549L, KICS2, KIF13A,
KIF18A, KIF1A, KIF1B, KIF20B, KIF5B, KIFAP3, KIZ, KLC1, KLF10, KLF7, KLHDC1, KLHL22, KLHL31, KLHL42, KPNA1, KRAS, KYNU, LAMB1, LAMP5, LARP1, LARP4, LARP4B, LBR, LCLAT1, LCMT1,
LDHA, LEPROT, LHFPL2, LIG3, LIG4, LIX1L, LMX1B, LNPEP, LNPK, LONRF2, LPP, LRATD2, LRP12, LRPPRC, LRRC4, LRRC47, LRRC57, LRRC58, LRRC7, LRRC8A, LRRFIP1, LTBP1, LYPD6, MACF1, MAD2L1,
MAGEE1, MAML2, MAMLD1, MAN1A1, MAN1A2, MAN2A2, MAP2, MAP2K1, MAP2K4, MAP3K2, MAP3K3, MAP3K9, MAPK11, MAPK14, MAPK1IP1L, MAPK8, MAPK9, MAPRE2, MARCHF6, MARCHF7, MARCHF9, MAT1A, MATR3, MB21D2, MBD5,
MBLAC2, MBNL1, MBNL3, MCFD2, MCHR2, MCTP1, MCU, MDH1, MEAF6, MECOM, MED12L, MED13L, MED14, MEF2A, MEMO1, MERTK, METAP2, METTL1, MEX3A, MFF, MFHAS1, MGAT3, MGME1, MICU2, MID2,
MITF, MLH1, MLLT10, MLLT3, MMP14, MMP16, MMP24, MMS22L, MON2, MORC2, MORF4L1, MORF4L2, MPDZ, MPG, MPHOSPH9, MRM3, MRPL17, MRPL33, MRPL35, MRPL42, MRPL45, MRPS5, MSH2, MSL2, MTCH2,
MTHFD1, MTMR10, MTMR2, MTMR3, MTUS1, MYCBP2, MYEF2, MYLIP, MYO5A, MYO6, MYOF, NAA25, NAMPT, NAP1L1, NAPB, NAV2, NBEAL1, NBEAL2, NBN, NCAPH, NCKAP1, NCOA1, NCOA3, NCOA5, NCOA6,
NDEL1, NDFIP1, NDNF, NDRG4, NEB, NECTIN2, NEDD4, NEDD9, NEGR1, NEK6, NEO1, NF1, NFIA, NFIL3, NFYA, NFYC, NINL, NIT1, NKRF, NLN, NMNAT2, NNT, NOCT, NOL11, NOLC1,
NOVA1, NPAT, NPEPPS, NPHP3-ACAD11, NPTX1, NR2C2, NR4A3, NRAS, NRP1, NRP2, NRXN3, NSD2, NSF, NSUN2, NTRK2, NUAK1, NUDCD3, NUDT19, NUDT3, NUP210, NUP214, OAZ1, OGA, OGDH, OLA1,
OLFM4, OLR1, ONECUT2, OPCML, ORC4, ORM1, OSBPL11, OSBPL1A, OXSR1, PAH, PAK1, PAK2, PALS2, PAPOLA, PAPSS2, PAQR3, PARL, PATL1, PBRM1, PBX1, PCDH1, PCDH19, PCF11, PCGF5, PCLO,
PCMTD1, PDAP1, PDCD4, PDE1A, PDE4B, PDHA1, PDPR, PDS5A, PDSS2, PDXDC1, PDZD8, PEAK1, PEBP1, PEG3, PEX13, PEX2, PFKFB4, PGAM4, PGK2, PHACTR2, PHACTR4, PHF3, PHLDA3, PHLDB1, PHLDB2,
PHTF1, PIAS4, PICALM, PIEZO2, PIGM, PIK3R1, PIK3R4, PIP4K2A, PIP4K2B, PIP4K2C, PITPNB, PLAG1, PLAGL2, PLCB1, PLEKHA1, PLEKHA3, PLEKHM3, PLP1, PLS1, PLXNC1, PMS2, PNISR, PNMA2, PNN, PNPLA3,
POC1B, POC1B-GALNT4, POLB, POLR3A, PPA1, PPFIA1, PPHLN1, PPIP5K2, PPM1K, PPME1, PPP1R2, PPP1R3C, PPP1R9A, PPP2CB, PPP2R2A, PPP2R2B, PPP2R3A, PPP2R3B, PPP2R5A, PPP3CC, PPP6R3, PPWD1, PREPL, PREX1, PRKAA1,
PRKAA2, PRKAR2A, PRKCE, PRKCSH, PRKRA, PRMT5, PRMT9, PRNP, PRORP, PRP4K, PRR11, PRR14L, PRXL2A, PRXL2B, PRXL2C, PSEN1, PSMA3, PSMC4, PSMD12, PSMD2, PSMD7, PSMG2, PTAR1, PTCD3, PTGES3L-AARSD1,
PTGS2, PTP4A1, PTPMT1, PTPN14, PTPN3, PTPRG, PTPRJ, PTPRZ1, PUS7L, PWP1, PXDN, R3HDM1, RAB2A, RAB3C, RAB3GAP2, RAB5A, RAB6A, RABEP1, RAD1, RAD23A, RAD51AP1, RALGPS1, RANBP9, RAP1GAP, RAP1GDS1,
RAP2C, RAPGEF4, RARS1, RASA1, RASA2, RASAL2, RBM12, RBM25, RBM26, RBM33, RBM47, REEP3, REL, REPS2, REV1, RFX3, RFX7, RGPD4, RGS7BP, RHEB, RHOB, RHOBTB1, RHOT1, RIC1, RIC8A,
RIDA, RIF1, RIPPLY2, RMI1, RNASEH2B, RNF115, RNF141, RNF144B, RNF149, RNF228, RNF26, RNF34, RNF44, RNF5, ROCK2, ROR1, RPE, RPL12, RPL23A, RPL26, RPL34, RPL36A-HNRNPH2, RPLP0, RPRD2, RRP15,
RSBN1, RSBN1L, RSPRY1, RTF2, RTKN2, RTL8B, RUNX1T1, RYBP, RYR2, SALL1, SAMD4A, SAMD4B, SAMD8, SAMD9L, SAMM50, SAR1A, SASH1, SBNO1, SC5D, SCAF4, SCAF8, SCAI, SCAMP3, SCD, SCFD1,
SCG5, SCML1, SCN2A, SCN3B, SDC2, SEC23A, SEH1L, SEMA7A, SENP3, SENP3-EIF4A1, SENP6, SENP8, SEPTIN10, SEPTIN3, SEPTIN7, SERP1, SERPINB1, SETBP1, SETD1B, SETD2, SEZ6, SEZ6L2, SGK3, SGMS2, SH3PXD2A,
SH3RF1, SHC2, SHISA2, SHISA6, SHISA9, SHLD2, SIAH3, SIK1, SIK2, SIRT1, SKIL, SLC10A3, SLC18B1, SLC1A2, SLC20A1, SLC24A2, SLC25A27, SLC25A36, SLC25A37, SLC26A2, SLC30A1, SLC30A5, SLC30A6, SLC30A9, SLC35F1,
SLC40A1, SLC43A3, SLC44A2, SLC4A4, SLC5A6, SLC66A2, SLC7A2, SLC9A7, SLF2, SLITRK1, SLMAP, SMAD9, SMC1A, SMC2, SMC3, SMCHD1, SMG7, SMNDC1, SMOC1, SMURF1, SMURF2, SNAI1, SND1, SNIP1, SNRPC,
SNTB2, SNX12, SNX13, SNX24, SNX6, SOBP, SOCS5, SOS1, SOS2, SOX11, SOX5, SP3, SPAG9, SPARC, SPCS3, SPOCK2, SPOPL, SPRY4, SPTBN1, SPTY2D1, SRC, SREBF2, SRP14, SRPK1, SRRM1,
SRSF10, SRSF7, ST13, ST18, ST3GAL2, STAG1, STAM, STARD7, STAT3, STC1, STOM, STRN, STT3B, STX2, STX3, STXBP5, STXBP6, SULT4A1, SUMO2, SUPT16H, SUPT3H, SUSD1, SYP, SYT1, SYT7,
TAC1, TADA2A, TADA2B, TAF2, TAF4, TAF4B, TAF5, TAF8, TALDO1, TAOK3, TASOR, TATDN2, TBC1D10B, TBC1D9B, TBCCD1, TBCE, TBX3, TC2N, TCF12, TCF25, TCF7, TCIM, TCTA, TDP1, TECPR1,
TENM2, TENT4B, TET1, TET2, TEX2, TEX261, TFAP2C, TFDP2, TGFB2, TGFBR1, TGIF1, THOC2, TIA1, TIAM2, TIPRL, TJAP1, TJP1, TLCD4, TLN2, TM9SF2, TM9SF3, TMED10, TMED2, TMED8, TMED9,
TMEM131, TMEM150C, TMEM165, TMEM184C, TMEM209, TMEM245, TMEM248, TMEM33, TMOD2, TMTC2, TMTC4, TMX2, TMX2-CTNND1, TNC, TNKS2, TNR, TNS3, TOB2, TOGARAM1, TOP2B, TOPORS, TOX, TRA2B, TRAM1L1, TRAM2,
TRANK1, TRAP1, TRAPPC8, TRAPPC9, TRIM33, TRIM66, TRIM67, TRIP12, TRMT61B, TRPC3, TRPC4AP, TRPS1, TSR1, TTBK2, TTC17, TTC3, TUBA1B, TUBGCP3, TUFM, TXNIP, U2AF2, UBA52, UBA6, UBE2D2, UBE2J1,
UBE2Q2, UBE3C, UBE4B, UBP1, UBQLN1, UBR3, UIMC1, UMAD1, UNC13C, UNKL, UPF2, UQCRC2, USO1, USP1, USP15, USP27X, USP31, USP32, USP37, USP47, USP53, USP6NL, USP9X, UST, UVSSA,
VAMP2, VAT1, VCP, VDAC2, VEZF1, VIRMA, VKORC1L1, VPS13A, VPS13C, VPS13D, VPS35, VPS37A, VPS39, VPS45, VPS4B, VPS50, VPS54, VPS8, VTA1, WASL, WDFY3, WDHD1, WDR19, WDR26, WDR47,
WEE1, WIZ, WRNIP1, WWTR1, XKR7, XPO4, XRN2, YIPF4, YLPM1, YPEL3, YWHAH, YWHAQ, YWHAZ, ZBED4, ZBED6, ZBTB10, ZBTB11, ZBTB14, ZBTB16, ZBTB18, ZBTB24, ZBTB41, ZBTB43, ZBTB7B, ZC3H11A,
ZC3H6, ZC3H7A, ZC3HAV1, ZCCHC14, ZCCHC8, ZDHHC2, ZDHHC20, ZDHHC7, ZEB2, ZFHX3, ZFP14, ZFP92, ZFYVE1, ZFYVE21, ZFYVE26, ZIC2, ZKSCAN2, ZKSCAN4, ZMIZ1, ZMPSTE24, ZMYM1, ZMYM2, ZMYM4, ZMYM6, ZMYND11,
ZNF140, ZNF200, ZNF266, ZNF319, ZNF326, ZNF426, ZNF431, ZNF451, ZNF587, ZNF607, ZNF608, ZNF618, ZNF641, ZNF644, ZNF654, ZNF655, ZNF697, ZSCAN29, ZSWIM4, ZXDA, ZZEF1

Targets supported by HITS-CLIP, Luciferase Reporter Assay (6):
ABCE1 BMI1 CASK RUNX2 SOCS6 TP63

Targets supported by HITS-CLIP, Luciferase Reporter Assay, PAR-CLIP, Western Blot (1):
BIRC5

Targets supported by HITS-CLIP, Luciferase Reporter Assay, Western Blot, qPCR (1):
CUL1

Targets supported by HITS-CLIP, Microarrays (90):
ADRA2A, ALDH5A1, AMZ2, ARMCX3, ASNS, ATP8A1, BICRAL, BMPR2, BRCA1, C14orf93, C1orf21, CALU, CD2AP, CDKN3, CHCHD3, CREBL2, CSDE1, DEPDC1, DGKZ, DNAJC1, EEF1A2, EPB41L3, ERP27, ESYT1, FADS2,
FBXW4, FKBP5, GALNT6, GARS1, GBE1, GPM6B, HELLS, HLTF, IGF1R, IVNS1ABP, KCTD12, KIF2A, KIF5C, KLHL15, LAMB2, LMO4, MARF1, MBNL2, MCM5, MEST, MYO5C, NCAPD2, NETO2, NR1D2, NRN1,
OCRL, PAPSS1, PELI2, PGM2L1, PITPNC1, PRKACB, PSD3, PTPN9, PTPRD, PTPRK, RAB25, RBMS1, SACM1L, SCD5, SF3B2, SLC16A6, SLC25A24, SLC39A1, SLC39A6, SLC6A8, SMARCA1, SNAI2, SPAG1, STC2, STIL,
SUSD6, SYNE2, TBC1D16, TBC1D4, TLK1, TMEM144, TMEM184B, TMEM47, TOR1AIP1, TSPAN5, UBR7, VLDLR, WWC3, ZNF14, ZNF24

Targets supported by HITS-CLIP, Microarrays, PAR-CLIP (30):
- ACAT2 (acetyl-CoA acetyltransferase 2)
- AKIRIN1 (akirin 1)
- ARHGAP23 (Rho GTPase activating protein 23)
- ARHGEF11 (Rho guanine nucleotide exchange factor 11)
- ARL6IP1 (ARL6 interacting reticulophagy regulator 1)
- ATAD2 (ATPase family AAA domain containing 2)
- ATN1 (atrophin 1)
- BRWD1 (bromodomain and WD repeat domain containing 1)
- CAMLG (calcium modulating ligand)
- CERS2 (ceramide synthase 2)
- CREB3L2 (cAMP responsive element binding protein 3 like 2)
- DAG1 (dystroglycan 1)
- FNDC3A (fibronectin type III domain containing 3A)
- GOLPH3 (golgi phosphoprotein 3)
- KIF11 (kinesin family member 11)
- KIF20A (kinesin family member 20A)
- LASP1 (LIM and SH3 protein 1)
- LRRC8D (leucine rich repeat containing 8 VRAC subunit D)
- MEF2D (myocyte enhancer factor 2D)
- NFAT5 (nuclear factor of activated T cells 5)
- NUFIP2 (nuclear FMR1 interacting protein 2)
- PALLD (palladin, cytoskeletal associated protein)
- PNMA1 (PNMA family member 1)
- PSMD10 (proteasome 26S subunit, non-ATPase 10)
- PTPRF (protein tyrosine phosphatase receptor type F)
- RBBP4 (RB binding protein 4, chromatin remodeling factor)
- SLC16A1 (solute carrier family 16 member 1)
- SMG1 (SMG1 nonsense mediated mRNA decay associated PI3K related kinase)
- SOX4 (SRY-box transcription factor 4)
- TAOK1 (TAO kinase 1)

Targets supported by HITS-CLIP, Microarrays, PAR-CLIP, qCLASH (3):
GYS1, TES, SLC30A7

Targets supported by HITS-CLIP, Microarrays, qCLASH (1):
TXNRD1

Targets supported by HITS-CLIP, PAR-CLIP (436):
MLEC, SERTAD3, NMT1, NIPBL, SKP1, KMT2A, MID1IP1, ATL3, DGCR2, FMNL2, TNRC6C, SUCO, KDM7A, CERK, ZBTB20, FOSL2, AGO2, NHLRC3, BAZ2A, TAB3, MAP3K1, CCDC186, FAM107B, NEK7, PRPF8,
SF3A1, RICTOR, PPP1R12A, PPTC7, SELENON, HNRNPA0, SRSF11, ZNF516, ABHD2, SETD5, HSPA14, SYNCRIP, PPP1R15B, TMTC3, SLC7A6, SRSF2, PTGFRN, KMT2E, MTCL2, PRICKLE2, DYNLRB1, VDAC3, PRDM2, DPAGT1, SOCS7,
FBXW11, GHITM, FBXL19, RBIS, UBXN7, SOWAHC, SLC19A2, RPS6KA3, ZNF460, PPP1CB, ANLN, MPRIP, BCL7A, SSH1, NCOA2, CEMIP2, FIG4, CBX5, G3BP2, MAT2B, ZFP36L2, DNAJA1, AFF4, ARCN1, ATP6V1C1,
NAA15, ARL8B, GLYR1, SRCAP, TANC2, SEC24D, RMND5A, NCOR1, AKT3, SRRM2, ID4, PTPN1, ASH1L, UBR5, ERV3-1, MYO9A, BMP2K, LTAP1, YPEL5, SLC44A1, CAMSAP2, PXN, BPTF, FEM1C, ZNF367,
MYL12B, ZC3H15, SLC38A2, PHF13, SPG11, HEATR6, DICER1, CSTF2T, ATP11B, RPS6KA5, SGMS1, NHLRC2, HCFC1, KDM6B, SYPL1, ETV3, USP34, EPAS1, MT-CYB, CAND1, CAPZA1, VCAN, ACVR2B, MIDEAS, PPP3CB,
RLF, MAL2, VAPB, TMX4, PHC3, SEC24C, MYH9, PRR5-ARHGAP8, DDX21, TNFRSF12A, ZNF281, GTF2A1, PPM1D, CAPRIN1, SRP68, CELF1, SCAF11, DCP2, PEG10, GPATCH8, DDHD1, TIAL1, SPRED2, MAP1B, FNDC3B,
SF3B3, UBE3A, SLC25A25, ETF1, CCDC77, PELI1, VAPA, SV2A, TSC22D2, TRIM39-RPP21, ANTXR1, FDFT1, ZNF638, ANKRD28, TNRC6B, NUP155, ABHD17B, SUPT6H, EIF4G1, ARHGEF12, RO60, ITGA5, POU2F1, EFNB2, ARPC5,
PPAT, GALNT2, NEDD4L, MAPKAPK5, NDUFB4, BTBD3, PAFAH1B1, TMOD3, LAMC1, USP5, FAT1, FAM199X, SLC71A1, CBX6, PPID, PWWP2A, HS6ST2, FZD4, IRS2, ARPIN, KPNA4, TRAPPC14, MDN1, RREB1, PDCD11,
BCL2L11, BBX, CSRNP2, GLB1, JMY, MOB4, KDM2A, SEPTIN2, ITGB8, BTF3, CPA4, BPNT2, MOGS, GRHL2, DDX3X, TAX1BP1, SLC29A1, CIC, SPTLC1, BRD4, EP400, STRN4, HACD2, PJA2, ATRN,
ZNF652, SFT2D2, ELK4, OCLN, IPO8, STK3, EXTL3, ZC3H4, RC3H2, DAD1, SRSF1, BAHCC1, SON, CSE1L, MSL1, GPR107, HECTD1, RBM22, CHORDC1, WARS1, BRWD3, OBI1, PPP2R5C, GAN, INPPL1,
UBE2I, CCDC6, SHROOM3, NELFCD, PKP4, INTS6, ERO1A, FAM135A, MAPRE1, SLC35H1, EP300, TADA1, PPP1R10, TM4SF1, PTPN4, TFRC, UGCG, PPP1CC, SH3GLB1, POGZ, AP3M1, ELF4, SPIN1, SENP1, PPP1R12B,
INO80D, CREBBP, FST, ZNF503, ZFX, DENND4C, UBE2E1, CRTC3, ANKRD13A, CS, TIMP2, CEP350, PCBP2, DHX38, STK38, SMAD3, FMR1, BAZ1B, NSD1, SACK1H, MALT1, DST, HP1BP3, ASCC3, TOP1,
ARID2, ZNF148, NOTCH2, TULP4, NAA30, AP2B1, CHD1, MMD, SLAIN2, YAP1, CLTC, OSBPL10, PUM1, RC3H1, DUSP5, G2E3, CANX, BLTP2, TPT1, THBS1, DDX6, ICMT, SMAGP, HNRNPR, S100A10,
GOLM2, MEF2C, ADD1, ZC3H12C, FBXO30, TRAK1, FSAF1, NBAS, ZFP82, SLC7A1, ABCB9, YTHDF2, CSNK1A1, MRTFB, TRIM2, YY1, RBM12B, POLR2B, CACNB4, SF3B1, CRIM1, RBFOX2, MEPCE, TFAP4, CTCF,
EFCAB14, CHD7, RANBP2, NUCKS1, EN2, RPN2, SP2, IRS1, DUSP4, CDK17, PDS5B, ZDHHC9, FLII, USP24, KAT14, MRPS9, NIN, PHF6, CCND1, DYNC1H1, TPP1, ATXN1L, SEC24B, ZBTB4, DCUN1D3,
TRIO, NFIB, KHSRP, HUWE1, FNIP1, LSS, APP, CDC5L, ZNF8, ARHGAP32, NUP98, DPM3, MED13, USP22, LAMP2, ZNF207, ADORA2B, KLF6, SERINC3, BTRC, ANGEL2, LTN1, QKI, NSD3, CSNK2A1,
ZBTB38, CNOT1, CHD2, FOXP2, PLOD2, PHF12, PGRMC2, PLK2, CAV1, SEC62, TEAD1, BCLAF1, PDCD10, PHIP, ANKRD17, EIF2AK1, TMEM131L, DVL3, E2F8, RNF139, STRN3, GNAS, SUZ12, GSK3B, THAP4,
PARD6B, ORC5, KIFC1, FAM120A, WNK1, PURB, SFXN1, UBAP2L, PRPF3, SYT16, CLUH

Targets supported by HITS-CLIP, PAR-CLIP, qCLASH (32):
- PLK4 (polo like kinase 4)
- OGT (O-linked N-acetylglucosamine (GlcNAc) transferase)
- AGO3 (argonaute RISC catalytic component 3)
- CCNJ (cyclin J)
- NFATC3 (nuclear factor of activated T cells 3)
- ATP1A1 (ATPase Na+/K+ transporting subunit alpha 1)
- DNMT1 (DNA methyltransferase 1)
- TNPO1 (transportin 1)
- KMT2D (lysine methyltransferase 2D)
- PABPC1 (poly(A) binding protein cytoplasmic 1)
- EIF4EBP2 (eukaryotic translation initiation factor 4E binding protein 2)
- UBR4 (ubiquitin protein ligase E3 component n-recognin 4)
- MT-CO1 (mitochondrially encoded cytochrome c oxidase I)
- CDV3 (CDV3 homolog)
- HBEGF (heparin binding EGF like growth factor)
- ITPRIPL2 (ITPRIP like 2)
- CDK6 (cyclin dependent kinase 6)
- HSPA4 (heat shock protein family A (Hsp70) member 4)
- GXYLT1 (glucoside xylosyltransferase 1)
- PRPS2 (phosphoribosyl pyrophosphate synthetase 2)
- RAB10 (RAB10, member RAS oncogene family)
- KLHL9 (kelch like family member 9)
- GNA13 (G protein subunit alpha 13)
- CPOX (coproporphyrinogen oxidase)
- KMT2C (lysine methyltransferase 2C)
- ATXN7L3B (ataxin 7 like 3B)
- LIN7C (lin-7 cell polarity scaffold C)
- LOC128125822 (uncharacterized LOC128125822)
- SPRED1 (sprouty related EVH1 domain containing 1)
- UHMK1 (U2AF homology motif kinase 1)
- NAA50 (N-alpha-acetyltransferase 50, NatE catalytic subunit)
- MT-ND5 (mitochondrially encoded NADH dehydrogenase 5)

Targets supported by HITS-CLIP, qCLASH (43):
- SKP2 (S-phase kinase associated protein 2)
- ARHGAP42 (Rho GTPase activating protein 42)
- PSME4 (proteasome activator subunit 4)
- TAF15 (TATA-box binding protein associated factor 15)
- ALG8 (ALG8 alpha-1,3-glucosyltransferase)
- RAPGEF1 (Rap guanine nucleotide exchange factor 1)
- HSPA8 (heat shock protein family A (Hsp70) member 8)
- KCMF1 (potassium channel modulatory factor 1)
- ITGA6 (integrin subunit alpha 6)
- ADAMTS12 (ADAM metallopeptidase with thrombospondin type 1 motif 12)
- MAN2A1 (mannosidase alpha class 2A member 1)
- PSMD1 (proteasome 26S subunit, non-ATPase 1)
- LEMD3 (LEM domain containing 3)
- TMPO (thymopoietin)
- CD44 (CD44 molecule (IN blood group))
- BMAL2 (basic helix-loop-helix ARNT like 2)
- MSI2 (musashi RNA binding protein 2)
- KITLG (KIT ligand)
- BIRC6 (baculoviral IAP repeat containing 6)
- ATP5MC3 (ATP synthase membrane subunit c locus 3)
- LRBA (LPS responsive beige-like anchor protein)
- USP7 (ubiquitin specific peptidase 7)
- RSF1 (remodeling and spacing factor 1)
- MT-CO3 (mitochondrially encoded cytochrome c oxidase III)
- HS2ST1 (heparan sulfate 2-O-sulfotransferase 1)
- COPS4 (COP9 signalosome subunit 4)
- ERMARD (ER membrane associated RNA degradation)
- SMG8 (SMG8 nonsense mediated mRNA decay factor)
- SP4 (Sp4 transcription factor)
- RCC2 (regulator of chromosome condensation 2)
